Organism: Macaca mulatta
Source: Gene Ontology annotations
Aspect: biological process
Evidence codes: IEA electronic annotation

Genes annotated directly: involved in, IEA (19):
- A0A5F7ZUN3
- CDH1 (cadherin 1)
- CDH2 (cadherin 2)
- CEP128 (centrosomal protein 128)
- DSC2 (desmocollin 2)
- DSP (desmoplakin)
- JUP (junction plakoglobin)
- MAP1A (microtubule associated protein 1A)
- MAPRE1 (microtubule associated protein RP/EB family member 1)
- PKP3 (plakophilin 3)
- PRKAA1 (protein kinase AMP-activated catalytic subunit alpha 1)
- PRKAA2 (protein kinase AMP-activated catalytic subunit alpha 2)
- SEPTIN12 (septin 12)
- SFN (stratifin)
- TERF2 (telomeric repeat binding factor 2)
- TNF (tumor necrosis factor)
- VIM (vimentin)
- VPS35 (VPS35 retromer complex component)
- XIRP2 (xin actin binding repeat containing 2)

Further genes annotated to more specific terms (271):
CHP2, GPR137B, CREBBP, PDCD10, TSG101, CD81, NF2, NNAT, RBP4, PTPN22, IGF1, YWHAE, F2, PRKD1, TCF7L2, TLR4, ANG, TFRC, OAZ3, TRAPPC12, ABCG1, RAPGEF3, drb1, MYO18A, SNX33,
PYHIN1, DAG1, CCDC88A, RAC1, TMED10, CDK1, NLGN2, ENTR1, MESD, NKD2, GOLPH3L, CAPN10, NUMA1, ATP2C1, PIK3R2, PRR5L, GOLPH3, ITGA3, MAVS, ANKRD1, TGFB3, MCRS1, YAP1, MEPCE, CIB1,
ZDHHC1, WNT3A, HDAC3, DSG2, DMAP1, TGFB2, PIK3R1, RPH3AL, WWTR1, PPP3CB, CACHD1, SORL1, FFAR1, PIK3CA, RANGRF, TMEM35A, PRKCD, PARD6A, CEP290, BLK, MCU, BICD1, INS, A0A5F7ZAL9, MEAK7,
VRK1, VIL1, FGB, TARDBP, PDPK1, GCG, STAC2, PDZK1, STAC, GHRL, B3GAT3, EGF, PRKN, RAPGEF4, PGRMC1, RAMP3, NEUROD1, PRKCI, SPTBN1, TLR2, ZFAND1, ZPR1, IL1A, JAK1, TREM2,
PCNT, AACS, GPSM2, IRS2, ARHGEF16, AKT1, EPB41, GPER1, GNL3, SESN2, DLG1, HSP90AB1, ZC3H12A, DTX3L, ICE1, BAG3, TRPM5, RIPOR1, PARP9, TMEM181, SYT11, GSK3B, RBM22, CAMK1, GCK,
DSG3, ABHD17B, SNCA, NMD3, NUP62, ACSL3, DRC4, TRIM28, TM7SF3, WLS, CACNA2D1, MARK4, TNFAIP6, POFUT4, ISL1, CDK9, TMEM97, HYAL2, EZR, RFX6, MUSK, CD2AP, TYK2, PARK7, EXPH5,
FBXW7, ATP13A2, GPD1L, ITGB1, LRP4, PRP4K, PRNP, LRP1, CROCC, CLIP3, VPS28, KAT7, PIAS1, RHOG, DDRGK1, NGFR, STAC3, GNAI1, DZIP1, NR1H4, ADCY8, ROCK2, WNK3, RACK1, PLS1,
PRKCH, PTPN23, ADAM9, LEP, CDK5RAP3, ARF6, HSPA1L, EGFR, ABHD17A, FRMD4A, TSPAN6, EPHA2, LRRC8A, LOC114676216, ECT2, DNM1L, EDEM1, PPIA, HCLS1, SOX7, DPP10, PRKACA, NECAB2, MLXIPL, IPO5,
RDX, APBB3, FLNA, OAZ2, GAS6, CENPQ, CARD10, RIC3, OR51E2, C2CD2L, MSN, XPO4, OAZ1, ZDHHC5, TOMM7, UBR5, CLN3, EDN1, APOE, EMD, EPB41L2, IPO7, LOC694289, IER3IP1, EIF4G1,
AGR2, PECAM1, PDX1, DSG1, LARP7, AKAP5, PCM1, SQSTM1, TERT, TGFB1, FGG, C1QTNF3, MYH10, EP300, CD33, PLA2G6, GNL3L, CNPY4, KIF20B, TESK1, SIRT6, FERMT2, LIMK2, GLUD1, SLC2A2,
STX3, PRKCE, APC, RTN4, RXRA, ATP2B4, PLK3, KIF5B, LGALS3, SOX4, TPR, F2RL1, MLLT6, BCAP31, ALDOA, CTNND1, PKP1, EPHA3, CEP131, CNST, EDEM2

GO term: positive regulation of protein localization
Any process that activates or increases the frequency, rate or extent of a protein localization.
Identifier: GO:1903829
Synonyms: positive regulation of cellular protein localisation; positive regulation of cellular protein localization; up regulation of cellular protein localisation; up regulation of cellular protein localization; up-regulation of cellular protein localisation; up-regulation of cellular protein localization
Parent terms: is a regulation of protein localization; is a positive regulation of biological process
Regulates: positively regulates intracellular protein localization
Child terms with annotated genes: positive regulation of protein transport (145); positive regulation of protein localization to chromatin (2); positive regulation of protein localization to lysosome (2); positive regulation of protein localization to cell-cell junction (4); positive regulation of protein localization to nucleus (60); positive regulation of protein localization to spindle pole body (1); positive regulation of protein localization to cilium (6); positive regulation of protein localization to mitochondrion (4); positive regulation of protein localization to cell periphery (59); positive regulation of protein localization to centrosome (6); positive regulation of protein localization to chromosome, telomeric region (2); positive regulation of protein localization to phagocytic vesicle (2); positive regulation of protein localization to kinetochore (2); positive regulation of protein localization to membrane (62); positive regulation of protein localization to endoplasmic reticulum (3); positive regulation of protein localization to endosome (12); positive regulation of protein localization to cell surface (11)
